Organism: Mus musculus
Source: PathWhiz, Enrichment Map gene sets
Note: members projected from human orthologs

Genes (8):
- Akr1b1 (aldo-keto reductase family 1 member B)
- Cbr1 (carbonyl reductase 1)
- Dhfr (dihydrofolate reductase)
- Gch1 (GTP cyclohydrolase 1)
- Gchfr (GTP cyclohydrolase I feedback regulator)
- Pts (6-pyruvoyl-tetrahydropterin synthase)
- Qdpr (quinoid dihydropteridine reductase)
- Spr (sepiapterin reductase)

Pathway: Segawa Syndrome
Identifier: PW000466
